GO term: response to ionizing radiation
Species: Mus musculus
Database: Gene Ontology annotations
Description: Any process that results in a change in state or activity of a cell or an organism (in terms of movement, secretion, enzyme production, gene expression, etc.) as a result of a ionizing radiation stimulus. Ionizing radiation is radiation with sufficient energy to remove electrons from atoms and may arise from spontaneous decay of unstable isotopes, resulting in alpha and beta particles and gamma rays. Ionizing radiation also includes X-rays.
Identifier: GO:0010212
Synonyms: response to ionising radiation; response to ionizing radiation stimulus
Parent terms: is a response to radiation
Child terms with annotated genes: response to X-ray (29); response to gamma radiation (59); cellular response to ionizing radiation (76)
Aspect: biological process
Evidence codes: IBA biological aspect of ancestor; IDA direct assay; IEA electronic annotation; IGI genetic interaction; IMP mutant phenotype; ISO sequence orthology; ISS sequence or structural similarity

Genes annotated directly (19):
- Rad54b (RAD54 homolog B (S. cerevisiae)): acts upstream of or within, IMP PMID:16428451; IGI with Atm PMID:19061978; IGI with Rad54l PMID:19061978 | involved in, IEA
- Lig4 (ligase IV, DNA, ATP-dependent): acts upstream of or within, IMP PMID:10823907; IMP PMID:21390131 | involved in, IEA
- Mta1 (metastasis associated 1): involved in, IDA PMID:19805145; IBA; ISO
- Atm (ataxia telangiectasia mutated): acts upstream of or within, IGI with Bax PMID:10639175; IGI with Rad54b PMID:19061978; IGI with Rad54l PMID:19061978 | involved in, ISS; IEA; ISO
- Nek1 (NIMA (never in mitosis gene a)-related expressed kinase 1): acts upstream of or within, IMP PMID:15604234
- Rad54l (RAD54 like (S. cerevisiae)): acts upstream of or within, IMP PMID:16428451; IGI with Atm PMID:19061978; IGI with Rad54b PMID:19061978; IMP PMID:20150414 | involved in, IEA
- Nabp1 (nucleic acid binding protein 1): involved in, ISS; IBA; IEA; ISO
- Ticrr (TOPBP1-interacting checkpoint and replication regulator): involved in, IEA; ISS
- Xrcc6 (X-ray repair cross complementing 6): acts upstream of or within, IMP PMID:15979950; IMP PMID:21568942 | involved in, IEA
- Bax (BCL2-associated X protein): acts upstream of or within, IGI with Atm PMID:10639175; IMP PMID:15578100
- Trp53bp2 (transformation related protein 53 binding protein 2): acts upstream of or within, IMP PMID:16702401
- Prkdc (protein kinase, DNA activated, catalytic polypeptide): acts upstream of or within, IMP PMID:20150414
- Dclre1c (DNA cross-link repair 1C): acts upstream of or within, IMP PMID:12504013; IMP PMID:12615897
- Nhej1 (non-homologous end joining factor 1): involved in, IEA; ISO; ISS PMID:16439205
- Nabp2 (nucleic acid binding protein 2): involved in, ISS; IBA; IEA; ISO
- Xrcc4 (X-ray repair complementing 4): acts upstream of or within, IMP PMID:17713479
- Smpd1 (sphingomyelin phosphodiesterase 1, acid lysosomal): involved in, IMP PMID:8706124; IEA; ISO
- D7Ertd443e (DNA segment, Chr 7, ERATO Doi 443, expressed): involved in, IDA PMID:20154723
- Stk11 (serine/threonine kinase 11): involved in, IDA PMID:12234250

Genes annotated directly: involved in, IEA (6):
Abcg5, Alad, Cyp2r1, Dnmt3a, Lzic, Star

Genes annotated directly: involved in, ISS; ISO (9):
- Aen (apoptosis enhancing nuclease)
- Brcc3 (BRCA1/BRCA2-containing complex, subunit 3)
- Brcc3dc (BRCA1/BRCA2-containing complex, subunit 3, domain containing)
- Clk2 (CDC-like kinase 2)
- Eya1 (EYA transcriptional coactivator and phosphatase 1)
- Eya3 (EYA transcriptional coactivator and phosphatase 3)
- Inip (INTS3 and NABP interacting protein)
- Uimc1 (ubiquitin interaction motif containing 1)
- Usp28 (ubiquitin specific peptidase 28)

Genes annotated directly: involved in, IEA; ISO (5):
Cop1, Kat5, Topbp1, Paxip1, Brca1

Genes annotated directly: involved in, ISS; IEA; ISO (9):
Abraxas1, Babam1, Babam2, Brat1, Ints3, Mrnip, Rfwd3, Rnf168, Rnf8

Further genes annotated to more specific terms (102):
Apobec1, Atr, Bak1, Bard1, Bbc3, Bcl2, Bcl2l1, Blm, Brca2, Casp3, Cbl, Ccl2, Ccl7, Ccnd1, Ccnd2, Cdkn1a, Cdkn2a, Chek2, Clock, Cnot12, Cryab, Cxcl2, Cyba, Dcun1d3, Ddias,
Ect2, Eef1d, Egr1, Elk1, Ercc1, Ercc6, Ercc8, Fancd2, Fbxo4, Fignl1, Gadd45a, Gata3, Gpx1, Grb2, Gtf2h5, H2ax, Hras, Hsf1, Hus1, Ifi207, Ino80, Ints7, Itgb6, Kars1, Kdm1a,
Kdm4d, Lcn10, Lcn2, Lrp2, Map3k20, Mapk14, Mdm2, Men1, Msh2, Net1, Nipbl, Nucks1, Pmaip1, Pml, Pnp, Polb, Prap1, Prkaa1, Ptprc, Rad1, Rad51, Rad51ap1, Rad9a, Rad9b, Rhno1,
Rhob, Rnf4, Rpl26, Sfrp1, Sfrp2, Sirt1, Smad3, Snai2, Sod2, Spidr, Swi5, Tank, Tgfb1, Tigar, Tlk2, Tmem109, Tnf, Top1, Trex1, Trp53, Tspyl5, Wrn, Xrcc2, Xrcc5, Xrra1,
Yap1, Zmpste24
